TG(24:1(15Z)/22:1(13Z)/18:3(9Z,12Z,15Z))
Homo sapiens, Harmonizome dataset HMDB Metabolites of Enzymes

Link: http://www.hmdb.ca/metabolites/HMDB52134
Set type: metabolite
Association: protein-metabolite associations by manual literature curation
Measurement: association by literature curation

Genes (34):
CETP, LIPC, CPT2, DGAT2, APOC3, PNLIPRP2, PLB1, MOGAT3, APOA4, SLC27A1, MTTP, LIPE, APOA1, CD36, LIPG, MOGAT1, P4HB, LPL, PNPLA3, APOA5, MGLL, APOB, CPT1A, MOGAT2, CEL,
CPT1B, LIPA, PNLIP, PNLIPRP1, DGAT1, LIPF, APOE, PNPLA4, CES1
